# NEK6 (NIMA related kinase 6)

Organism: Homo sapiens
Source: KEA3, PhosD.All library
Content: substrates predicted by PhosD

Predicted substrates (285):
RUNX2 CHEK1 PMS1 EWSR1 FKBPL TP53 TRIB3 TP73 PRKCZ WNK4 PTK2 CSTF2 MET TRAF4 KLF4 SRPK1 SGK1 PSMA3 PTK2B KAT5 MAPK7 MAP4K1 GRB2 DNM2 INPP5D
PTPN11 PRKCI ARIH2 MAPK6 BMI1 CAMKK1 MDM4 CAPN1 AKT1 TRIP10 IGF1R SMC1A TRIM46 CUL3 TARDBP RNF11 TP63 SMC3 HSF2 SRSF10 HNRNPA2B1 CSNK1A1 TRIM28 MAP3K7 LETM1
REPS1 NAA10 PSMA6 KDM1A RAB7A SRI SNRPB2 HP1BP3 RPS6KA5 ZFPM2 CTCF NMI PPID TAF15 SUZ12 PSMD6 NAA11 STAT1 ATF2 ZBTB25 UHRF1 SRPK3 CUL5 STUB1 FHL1
EGFR MAPK1 PCGF2 LYN JAK3 FOXO3 BRCA1 STK11 NFKB1 AMBP PABPC1 ELAVL1 ETV6 INSR WBP4 RBBP6 PRKDC CUL1 HLCS SF3A2 PDPK1 FLT1 CUL4A MORF4L1 CDK1
HSP90AB1 EIF3B RHOQ FGFR2 LIMS1 ZEB1 GSK3B HSP90AA1 MAP3K1 IFIT3 PML IKBKB HSF4 STAT2 NLK MAPK9 NFATC1 RNF2 RBPJ MAPKAPK2 ZNF16 IFIT1 FGFR1 HSF1 PRAM1
ZNF24 WEE1 ZRANB2 HNRNPM ARF1 PSMA1 RPA2 SMC2 MFN2 PSMA4 CLK2 PA2G4 EIF4B RBX1 RNF185 TBX5 ABL2 CDK6 RCHY1 SFPQ PSMA2 PRKD2 RNPS1 JAK1 PSMA5
PRKAA1 SRPK2 CHEK2 SYVN1 STAT4 ASAP1 HNRNPH3 MTOR PLAGL2 NEK9 NEK7 NECAB2 FGFR3 PRKCD PRKCQ MAPK4 SRSF1 FKBP5 SH2D4A IKBKE TNK2 COP1 CDC42 CDKL3 CDK7
ACTN1 OSTF1 CAPNS1 PPP3R1 BCKDK FGFR4 MAPK8 FGR STAP2 SOCS7 NASP FYN HNRNPL GSK3A TGFBR1 RHEB TRIM55 BARD1 CDK9 RET EIF2AK2 FKBP4 ZFHX3 STAT3 HTATSF1
STAT5B EPHA3 FKBP8 PIK3CA SRSF2 SCAF11 CAMKK2 ATM KAT2B MAPK3 IRAK1 CUL4B DAPK3 PSMA7 ALK POLDIP3 SRC BTK RELB SP1 FES FER MORC4 BMX FHL2
PRKACA EPHA5 MAP3K13 DSTYK ABL1 RIPK2 CTR9 PLK1 LRSAM1 PDGFRA SBK1 RBSN JAK2 IFIT2 RELA LRPPRC ZBTB7B SYK BRAF PDK2 RAF1 ARHGAP33 CSNK2A1 PRKCE PDK1
STAT6 STAT5A ZNF148 TRIM68 PDGFRB SNRPC CDK2 LCK CBX8 WNK1 PAK6 DIRAS3 HIC2 FUS RPS6KB1 CDK4 HCK E2F1 TRRAP MKRN3 EEF2K MNAT1 CHD3 TTC5 CUL2
RUFY1 EIF3C GLI1 TRIB2 ERBB2 TRAF6 HIC1 RAC1 NEK6 POLR3F
